Relations of Homo sapiens RASGRF2 in curated interaction databases, through Pathway Commons

RASGRF2 interacts with AKTIP (IntAct/BioGRID) [PMID 23414517]; BAG3 (BioGRID) [PMID 32203420]; CCDC86 (BioGRID) [PMID 32203420]; CDC42 (BioGRID) [PMID 32203420]; CSTF2 (IntAct/BioGRID) [PMID 32203420]; CTBP2 (IntAct/BioGRID) [PMID 32203420]; DISC1 (IntAct) [PMID 31413325]; DNMBP (IntAct/BioGRID) [PMID 32203420]; EPPK1 (BioGRID) [PMID 17353931]; FGD3 (IntAct/BioGRID) [PMID 32203420]; GAR1 (BioGRID) [PMID 32203420]; KRAS (BioGRID) [PMID 11238945]; NOSIP (IntAct/BioGRID) [PMID 32203420]; PANK2 (IntAct/BioGRID) [PMID 17353931]; PMVK (BioGRID) [PMID 17353931]; RAC1 (BioGRID) [PMID 32203420]; RHOA (BioGRID) [PMID 32203420]; RPS27A (BioGRID) [PMID 32203420]; RSL24D1 (IntAct/BioGRID) [PMID 32203420]; SF3A2 (IntAct/BioGRID) [PMID 32203420]; SNRPA (IntAct/BioGRID) [PMID 32203420]; UTP11 (IntAct/BioGRID) [PMID 32203420]; ZYX (BioGRID) [PMID 32203420].